thyroid cancer cell
Homo sapiens, TISSUES (Jensen lab), knowledge channel; confidence from 1 to 5

Cancer cell of the thyroid gland.

Identifier: BTO:0000196
Child terms with annotated genes: papillary thyroid cancer cell (4)
Aspect: BrendaTissueOBO

Genes annotated directly: confidence 4, UniProtKB-RC (15):
PAM, SNRPB, MBOAT4, NAA10, TCIM, RET, RREB1, ABCA3, NAA15, CALCA, CACNA1H, GFRA1, CCDC6, ASCL1, PCM1
